Organism: Homo sapiens
Source: miEAA, GO Annotations indirect mature

microRNAs (3):
hsa-let-7b-5p, hsa-miR-34a-5p, hsa-miR-1-3p

microRNA set: regulation of exocyst assembly (GO:0001928)
